Organism: Homo sapiens
Source: Enrichr library DepMap CRISPR GeneDependency CellLines 2023
Set type: genes whose CRISPR knockout reduces the fitness of a cancer cell line
Resource: https://depmap.org/

Genes (484):
AASDHPPT, ACACA, ACOT12, ADAMTS3, AHCYL1, AIFM1, ALG5, ALG8, AMY2A, ANKMY2, ANKRD36, AP3S1, ARHGAP11A, ARID2, ARID4B, ARL1, ARMC5, ARPP19, ASNS, ASPM, ATL1, ATMIN, ATP6V0E1, ATXN10, BAP1,
BARD1, BARHL2, BCL10, BET1, BIRC2, BMI1, BNIP3, BOLA3, BRCA1, BRD2, BRPF1, BTAF1, C19orf25, C1QBP, CAB39, CAD, CAND1, CARM1, CARNMT1, CCNE1, CCP110, CDADC1, CDIN1, CDK13, CDYL,
CEACAM7, CEBPB, CENPO, CENPP, CENPQ, CEP135, CEP152, CEP295, CEP97, CETN3, CFAP97D1, CFDP1, CHCHD3, CHD1, CHD8, CHKA, CIMAP3, CIP2A, CIT, CKAP2L, CLCC1, CLPB, CLUH, CMC1, CMTR2,
CNEP1R1, CNN1, COA3, COASY, COCH, COG2, COG6, COMMD8, COX19, COXFA4, CPAMD8, CPAP, CRTC2, CRTC3, CSTF2, CTDNEP1, CUTC, CXXC1, CYB5R4, CYFIP1, DAZL, DCAF6, DDA1, DEFB129, DERL2,
DHODH, DICER1, DNAAF5, DNAJB6, DNAJC19, DNAJC2, DNLZ, DPM1, DPY30, DRAP1, DRC2, DRG1, DROSHA, EAF1, EED, EEF1A1, EIF1AY, EIF3K, EIF3L, ELAVL1, ELMOD1, EMC1, EMC2, ENO1, EPC1,
ERCC4, ERLN, ETNK1, EXOC2, EXOC8, EXTL2, EZH2, F5, FAAP24, FAM133A, FAM220A, FASN, FCGR1A, FERMT2, FKBPL, FLII, FOLH1, FPGS, FUBP3, GALK2, GART, GGNBP2, GHITM, GLMN, GMNN,
GOLT1B, GPATCH2, GRSF1, GSK3B, GSTM2, H2AC7, H2AC8, HAPLN1, HAPLN2, HAPSTR1, HAX1, HEMGN, HEMK2, HENMT1, HEXIM1, HIKESHI, HIVEP1, HK2, HNRNPH3, HSD17B12, HSF2, HSPA13, HTRA2, HYCC2, ICE2,
IER3IP1, IFT57, IKBKG, IL2RA, ILK, IMMT, IMPDH2, INTS13, INTS4, IPMK, IPPK, IQCB1, IRF2BP2, ITGA1, JMJD6, KAT2A, KATNB1, KCNA10, KCTD10, KDM1A, KIF14, KLF16, KLF5, KMT5B, KPNA2,
KRTAP19-6, KRTAP9-3, LARP4, LARP7, LCE1F, LCE2C, LLPH, LRRC37B, LTF, MAEA, MAJIN, MAP2K4, MAP3K7, MARK2, MBTPS2, MCMBP, MEAF6, MED19, MED7, MEMO1, MESD, METTL15, MGAT4A, MICOS10, MIX23,
MKLN1, MPZL1, MRPL1, MRPL15, MRPL18, MRPL19, MRPL20, MRPL30, MRPL40, MRPL48, MRPL50, MRPL54, MRPS18B, MRPS35, MSL1, MTERF3, MTFMT, MTHFD1, MTX2, NAA30, NAA35, NAA38, NASP, NBPF3, NCKAP1,
NCKAP5L, NCOA4, NDE1, NDUFAF7, NFE2L2, NPEPPS, NPM1, NRDC, NSFL1C, NUCB2, NUP35, NUP37, ODR4, ORC3, OXSR1, PAPOLA, PARN, PCGF5, PCMTD1, PCNP, PDS5A, PFAS, PFDN4, PHTF1, PIAS1,
PIGL, PITRM1, PMM2, PNISR, PNPLA8, POLR2M, POU2F1, PPHLN1, PPIH, PPP2R2A, PPP3CB, PPP4R3A, PPP6C, PRKRIP1, PRORP, PRPF39, PSMC3IP, PSME3, PTAR1, PTDSS1, PTER, PTGES3, PTK2, PXN, RAB10,
RAB5C, RAB7A, RALBP1, RALGPS1, RARS2, RB1CC1, RBIS, RBM10, RBM12, RBM15, RBSN, RCOR1, RELA, REV3L, RFC1, RFK, RGS13, RGS7, RING1, RMND5A, RNASEK, RNF168, RNF180, RNF212B, RNF31,
RNF40, RPIA, RPL13A, RPL15, RPL21, RPL23A, RPL35A, RPL6, RPL7L1, RPRD1B, RPRD2, RPS10, RPS2, RPSA, RPUSD4, RRAGC, RREB1, RRN3, RRP36, RTRAF, RTTN, SCG5, SELENOK, SET, SETD5,
SETDB1, SLC20A1, SLC25A40, SLC2A1, SLC35D2, SLC39A10, SLC4A7, SLC7A5, SMAD7, SMARCA4, SMARCD1, SMCHD1, SMG1, SNRNP48, SNRPA, SNRPD3, SNTA1, SNX1, SNX32, SNX6, SOCS3, SOS1, SP1, SPANXN4, SPG21,
SPINK14, SPOPL, SPRR1B, SSBP3, STAM2, STX4, STXBP3, SUCLA2, SUPT20H, SUZ12, SYCP1, TADA1, TADA2A, TADA2B, TADA3, TAF13, TAF4, TAF6L, TAFAZZIN, TAS2R10, TCEAL9, TEAD1, TECR, TEDC1, TEDC2,
TFAP2A, TFAP4, TGIF1, THOC6, THUMPD2, TIAL1, TIMM50, TIPRL, TKT, TM2D1, TM2D2, TMCO6, TMEM41B, TMIGD1, TMT1A, TMX2, TNP1, TNPO1, TOX4, TPRKB, TRAF2, TRMT10C, TRNAU1AP, TSC1, TSC2,
TSC22D2, TSLIG2, TSLIG3B, TTC7A, TUBD1, TUBE1, TWNK, TXNDC12, UBA5, UBE2H, UBE2Q1, UBE4B, UCHL5, UFM1, UGP2, UGT1A5, UGT2B15, UGT3A2, UMPS, UQCRQ, UROS, USP1, UXS1, VCF1, VDAC2,
VGLL3, VMA21, VPS45, VPS50, VPS52, VPS54, WAC, WAPL, WARS2, WASHC3, WASL, WDR26, WDR36, WDR44, WDR70, WDR73, XRCC4, YEATS2, YES1, ZBTB41, ZC3H11D, ZC3H13, ZFX, ZMYM1, ZNF143,
ZNF222, ZNF273, ZNF486, ZNF511, ZNF654, ZNF658, ZNF69, ZNF730, ZNF780B

Gene list: TMK-1
